protein targeting to ER
Homo sapiens, Harmonizome dataset GO Biological Process Annotations 2025

The process of directing proteins towards the endoplasmic reticulum (ER) using signals contained within the protein. One common mechanism uses a 16- to 30-residue signal sequence, typically located at the N-terminus of the protein and containing positively charged amino acids followed by a continuous stretch of hydrophobic residues, which directs the ribosome to the ER membrane and initiates transport of the growing polypeptide across the ER membrane. (Gene Ontology, GO_0045047)

Link: http://amigo.geneontology.org/amigo/term/GO:0045047
Set type: biological process
Association: gene-biological process associations from curated gene annotations
Measurement: association by literature curation

Genes (24):
- SRP14 (signal recognition particle 14)
- SRPRA (SRP receptor subunit alpha)
- SPCS2 (signal peptidase complex subunit 2)
- SRP68 (signal recognition particle 68)
- SEC62 (SEC62 preprotein translocation factor)
- SGTA (small glutamine rich tetratricopeptide repeat co-chaperone alpha)
- SRP9 (signal recognition particle 9)
- SRP72 (signal recognition particle 72)
- SRPRB (SRP receptor subunit beta)
- UBL4A (ubiquitin like 4A)
- EDEM1 (ER degradation enhancing alpha-mannosidase like protein 1)
- SEC61G (SEC61 translocon subunit gamma)
- CHMP4B (charged multivesicular body protein 4B)
- MAN1A1 (mannosidase alpha class 1A member 1)
- SGTB (small glutamine rich tetratricopeptide repeat co-chaperone beta)
- GET4 (guided entry of tail-anchored proteins factor 4)
- SEC63 (SEC63 protein translocation regulator)
- ZFAND2A (zinc finger AN1-type containing 2A)
- SRP54 (signal recognition particle 54)
- ZFAND2B (zinc finger AN1-type containing 2B)
- SPCS3 (signal peptidase complex subunit 3)
- SPCS1 (signal peptidase complex subunit 1)
- BAG6 (BAG cochaperone 6)
- SEC61A1 (SEC61 translocon subunit alpha 1)
